Transcription factor: MYR2 (AT3G04030) (part 4 of 5)
Species: Arabidopsis thaliana
Database: AGRIS AtRegNet

DAP-seq targets, PMID 27203113, continued:
AT5G27220, LDOX, AT3G26140, PM-ANT, GSO2, AT5G48740, AT5G59000, ATMAP4K ALPHA1, COB, CDPK6, CIPK7, AT1G45150, AT2G04770, AT5G23890, AT5G10210, NANA, PAS1, AT3G23680, AT5G21910, AT5G16930, PPC1, AT3G28155, AT5G35540, AT2G44798, CRC,
AT4G28650, URH2, AT1G33010, AT2G32580, AT3G23310, AT3G09120, Toc90, TRN2, AT1G64140, AT1G44770, AT4G19045, AT5G58660, AT2G05730, AT4G19110, AT2G27060, AT5G53240, AT5G17795, J11, TTN9, LAC5, SNM1, RIP3, AT5G46060, PUB18, NIT3,
AT3G03870, GFAT, AT2G36980, AT1G34392, AT4G08610, AT3G05050, IAA16, AT5G17440, AT1G76550, MYB19, scpl20, AT4G01390, PMAT1, AT5G25490, AT2G23870, ATHXK4, AT4G29890, RLP51, AT2G35070, NPC4, AT5G55950, AT1G22970, AT1G36210, GHS1, AT4G11550,
ABCI21, AT5G30269, AT4G13230, AT4G32440, AT5G16700, PS1, AT5G63340, ABCI18, AT5G17010, MIR399c, MAKR5, AT4G04693, RALFL22, AT2G22795, AT2G23540, NAC062, AT5G18370, AT2G11240, AT5G58900, AT2G34655, RABA2c, ATS, AT1G45688, EDA25, AT3G26100,
AT2G21460, AT5G62970, ASG8, AT4G20840, RPS19, AT2G04750, ATHM3, AT3G58230, AT1G75460, AT1G47395, AT2G06240, AT4G01516, AT3G16190, AT3G10575, AT1G32580, AT2G41170, AT1G49980, AT5G27905, AT4G10955, AT4G14360, NUDT12, AT2G14550, MSH5, AT3G21290, AT4G23885,
AT5G08520, AT3G52500, AT5G59732, AT5G50120, PHI-1, AT1G63010, BZIP60, AT5G24000, AT3G16175, AT5G46460, CMT2, FRO1, EMB3127, AT1G66250, MPK18, MAPKKK20, AT3G55230, ALA3, GSTF3, AT2G28570, AT5G57640, NAC076, MIR169d, AT1G80720, NADK3,
RABC2A, AT2G15340, AT2G40260, AT4G32765, AT3G49400, AT1G09040, GAUT11, VRN5, AT3G60490, CER10, AT5G47030, ROS4, DCP5-L, MS2, AT3G58193, ARCK1, SCPL9, AT4G37175, AT5G26020, PP2-A8, AT4G18905, SPDS2, LCR16, AHP1, AT5G54095,
AT2G27520, CYP96A14P, LCR56, RDR2, AT5G63290, AT4G37560, AT1G64620, AT2G05647, AT3G24465, AT4G12710, AT4G34810, AT2G31820, UBP26, AT5G56865, AT5G27845, AT3G06240, AT3G57157, EMB2771, AT3G01060, AT1G70430, MLO5, AT1G68930, AT3G30803, PHT3;3, ABCB7,
AT4G27657, AT1G12411, NQR, AT1G11160, AT5G32975, AT1G56500, AT5G45230, AT5G32471, RBL5, AT3G51280, AT3G29120, AT5G13660, AT3G33187, MYB118, AT3G20430, RPN12b, PRA7, AT1G80890, XID, AT3G01310, AT3G30587, AT4G14240, MAML-4, SMT1, AT5G16210,
AT2G14796, AT2G21220, MVD1, AT5G66290, AT5G39785, AT1G67865, AT3G03360, AT4G20200, AT1G67480, AT4G32510, hemf2, FHY3, UGT84A2, AT2G24830, MOS14, bZIP52, ILR3, TCP10, XBAT32, AT1G61350, AT1G08735, NST1, AT2G10940, AT1G18770, AUF2,
AT3G01250, AT5G18260, AT3G17350, bZIP2, AT1G36915, AT1G29490, BGLU14, AT3G30836, AT3G17520, AT5G27095, AT2G31390, AT5G09345, MHK, AT5G21020, MAP1D, AT3G45540, TOC120, AT2G14840, MC4, AT5G08391, AT5G44040, XIH, KCS13, SYP41, AT2G30220,
AT1G34480, AT5G42170, AT5G01200, VIP1, AL3, CCT2, ZCF37, ELF4-L3, IBR3, AT1G44180, AT2G23230, CDS1, AT1G58007, AT2G28780, AT3G45900, ABF3, AT5G42490, NEK6, AT5G51400, AT5G33398, AT4G18530, AT5G33420, AT5G36290, AT1G42090, AT3G05560,
AT5G39910, AT4G36790, AT3G50835, AT3G20380, AT3G30122, AT2G40590, AT5G15140, AT5G11220, PCS2, AT3G62900, AT5G49120, ESK1, AT1G01570, AT1G33900, AT2G27500, AT5G59760, ABCG33, AT3G17130, J20, Cand7, AT5G06370, AT5G35240, PUB23, AT3G19630, AT2G13280,
CYP72A10, AT4G09920, AT5G35810, AT2G36570, AT3G06019, AT5G35370, AT5G55400, LOX2, AMY3, LBD7, CRT1a, AT3G25210, AT1G40390, AT2G43945, BGLU28, B160, AT3G08885, GPP1, CCR2, AT3G13020, AT2G01630, AT2G01480, AT4G16745, AT1G12530, AT3G49725,
MIR399a, CSLC04, KTF1, AT1G70640, RTFL21, AT5G56061, AT1G20735, AT2G18900, AT1G21070, AT5G28300, AT2G32910, AT5G51920, BRI1, MUG6, AT5G11620, ELF5A-1, GSTL1, NSL1, ATCES1, AT1G14345, AT1G12423, AT2G38260, AT1G60240, AT1G45243, ERF-1,
SPS1F, AT1G35513, AT4G16380, AT5G20160, AT5G60430, AT4G03695, AT5G39865, AT5G54970, AT1G64295, SHR, SS1, SULTR1;1, AT5G26220, AT4G39280, AT5G05100, AT5G47130, BGAL5, MLP34, KNAT6, AT1G02110, ERF71, VTC4, PYL1, AT5G40450, AT4G34420,
AT4G36090, AT1G11880, AT1G79060, AT3G15920, AT1G26640, AT3G03080, AT1G77460, AT1G56090, AT5G24230, AT5G56200, AT5G43830, AT3G09700, AT3G42837, FTSH1, AT5G04347, AGP18, AT1G09550, AT5G19570, AT3G13590, AP1, YSL1, AT4G39530, LBD10, AT4G03920, VIP2,
AT2G42180, AT4G31890, AT5G23510, AT4G02940, AT3G11070, LUT2, DMR6, AT5G35400, RPP5, AT5G36190, AT2G20030, AT2G46308, AT5G41540, AT5G01610, AT3G33565, AT5G13260, AT4G15690, AT2G41231, AT5G44630, AT5G28773, ROPGAP3, AT1G10490, ABCI1, AT5G17600, AT3G49796,
AT2G43160, RD19, AT1G32710, AT4G18090, AT1G67520, AT4G33040, AL6, AT2G15710, AT2G46190, AT1G55460, FAO3, AT2G06973, AT4G32785, AT1G63810, AT2G16680, AT1G32950, CYP71B8, MYB122, AT3G53990, VPS60.2, AT4G09630, GLE1, emb2394, AT4G34065, AT4G27660,
AT5G47000, AT4G01400, AT4G21630, PPa5, AT1G30190, AT5G41120, AT1G54923, AT1G70360, AT4G40020, MIR159c, CLE27, AT3G62400, UBC16, AT3G19400, DRT102, LUL3, PAP3, Phox1, AT4G18900, AT5G60610, LPR1, EXT3, AT5G50180, AT1G35535, AT4G10070,
LATE, FDM4, AT5G25750, SYP72, AT3G49832, AT1G47405, UBP8, SCL33, AT1G54880, ABCI11, SPL1, AT1G11800, EDA16, AT4G06619, AT1G36095, AT2G27260, AT5G26190, VCR, AT1G77765, AT1G28030, AT5G53960, AT5G37460, WRKY39, AT2G42700, AT3G01380,
AT3G46800, AT4G29930, AT1G76878, AT3G14780, AT1G76360, DEX1, AT4G19830, AT1G55615, AT5G43720, AT3G12915, AT4G02610, PFA-DSP4, G-TMT, DPMS3, AT4G33690, AT5G37080, AT1G23100, AT1G71695, AT1G52415, ER, AT5G24260, AT2G14510, AT1G33835, FLA9, AT2G33620,
AT3G29220, AT5G34780, AT1G51172, GDPD5, AT2G23880, AT5G54375, DIM1B, AT5G10040, RPF2, AT5G09300, BCA5, AT3G14390, CYP712A1, HB52, AT4G20000, AT1G65481, AT3G49420, AT3G53235, AT1G09820, FBA2, AT3G60760, HCAR, AT3G42356, AT3G04700, AT1G04330,
AT3G49790, EML2, AT1G52090, AT1G49990, AT4G26350, VAM3, AT3G58220, AT5G38700, NRPB6A, AT5G35180, AT1G78210, AT2G23700, AT1G43763, OLI2, TUF, AT4G17000, SOS3, PROT1, AT3G06125, AT5G51770, AT5G06450, AT5G34833, AT1G24610, AT5G16420, VOZ1,
ELF5A-3, AT2G25625, AT5G38600, AT4G20420, AT1G74510, XF1, CB5-E, PEP, BES1, ADF11, AT5G62420, AT1G73970, AT3G08990, RBOHD, AT2G30530, AT5G41750, AT1G14450, AVP1, TLL1, AT2G45610, AT1G64107, AT5G44705, AT4G31110, AT3G25150, ABCC14,
SQE2, AT5G03440, CHL-CPN10, AT3G24180, AT3G60370, CYP89A5, AT1G52460, AT1G68780, AT5G56325, AT3G47200, AT2G28400, AT3G27540, CNGC19, SYTC, ABCB21, LTO1, AT1G36078, TBL18, ARGAH1, AT3G55070, AT1G21380, AT1G31093, AT3G60961, RLK4, AT5G59610,
AT5G48940, UGP3, AT1G31130, AT4G31660, AT5G21060, MIR402, AT1G21080, AT5G51270, AT1G17790, AT3G11680, AT2G32000, AT4G05150, ITPK1, AT2G17710, AT5G56960, AT5G11140, CRK25, TNO1, AT3G21810, RFC3, AT4G08490, AT2G40710, SINAT2, AT1G14048, AT1G60410,
ERG28, SUS4, AT2G16016, AT3G19850, PKp3, AT3G31420, NAC045, AT3G60610, AT3G49630, AT1G68220, AT1G49920, LBD32, CNX3, AT2G15015, DELTA-OAT, AT2G45340, AT2G31790, AT5G23903, AT2G42690, AOP2, AT5G03445, AT4G23730, AT1G68238, AT1G30790, AT1G52100,
DTA2, AT3G60340, AT2G37230, AT1G04425, AT2G37960, AT4G21216, LYM1, AT3G62970, AT1G53380, TOP1ALPHA, AT5G05365, AT3G23390, ABCG14, AT1G69860, AT1G78180, AT3G61290, EXL4, DGD2, GIP1, AT1G63520, AT5G53030, AT3G62270, AT3G20530, AT2G45460, AT2G38420,
AT5G40790, UPL5, AT5G44390, TOM3, AT5G63350, AT1G72200, AT4G00880, DELTA-TIP, AT5G01290, AT4G39345, AT4G08872, AT2G07530, ABA4, AT4G32420, AT5G38396, AT5G27870, AT5G15175, OPT4, AT5G61470, AT5G47570, ROPGEF7, RCN1, GLK2, bZIP44, SHV2,
PUP14, MIR165a, rps15ab, AT3G43433, AT1G80850, AT5G17360, AT1G16790, AT3G47610, AT3G21010, RHA3B, AT2G40400, LGT5, DIT2.1, AT3G51057, AT3G27884, AT3G57010, UCH3, CYCD3;1, AT4G36820, AT1G30016, AT3G12730, AtIPCS2, NAC103, AT5G20050, AT5G45170,
AT2G43550, AT1G56210, PP2-A11, AT5G43420, AT4G09468, NEK4, AT5G54165, AT3G20362, WIP1, AT3G14520, PIMT1, AT5G19840, AT1G29700, KINESIN-13A, BAS, AT2G22460, PME2, GSTZ2, AT1G78265, SR45, FKF1, AT3G59190, AT2G33400, AT1G31710, AT2G48075,
AT4G06530, AT2G21420, HEXO1, EDM2, AT1G06900, AT1G49570, SPO11-2, ARR15, AT5G33259, PRA1.A1, AT5G56570, SUMM2, AT5G07090, AT2G36470, AT1G24220, YUC2, AT5G17740, ATA27, AT2G18330, AT1G30350, AT2G13190, OPT9, MAKR2, AT1G75640, AT3G12320,
BSK4, AT3G05570, AT3G58330, AT1G35570, AT1G23780, AT1G32810, LYK3, MIR395c, AT5G38344, AT4G19390, AT1G27270, AT5G63040, LYM3, AT3G44425, eEF-1Bb1, AT3G22250, AT2G12195, AT3G26590, AT3G56275, AT3G13760, SMT3, AT3G07350, LECRKA4.1, AT2G36240, GH3.9,
AT2G32750, CDC27a, AT3G10930, AT2G06845, AT1G08760, AT2G01422, AT2G41250, AT2G38950, EIN2, AT1G31850, bZIP16, AT2G25790, FRB1, WRKY18, AT4G30740, BGLU24, AT1G74360, AT1G45120, AT4G18692, MUR1, TOC132, AT2G43420, AT4G17680, AT3G57060, AT5G62890,
AT1G28660, AT3G21400, AT5G25210, NOF1, CAM7, AT1G50620, AT3G03770, AT3G20490, AGO1, AT1G77700, AT4G35360, AT1G28305, AT1G64910, AT5G11490, AT1G05840, SYD, AT4G29590, ACS9, AT1G68440, AT3G48240, MYR2, AT4G02820, XXT4, FMO GS-OX3, ZW2,
AT5G41430, RPN12a, AT3G25795, LZF1, RALFL10, ENODL18, AT5G60930, PFD6, PUR5, AT5G26200, MUTE, AT2G02110, AT1G61160, CHR42, AT2G38365, AT2G34760, NHX3, AT2G35260, AT2G11600, EML3, EXO70G1, EMB2296, AT4G38980, AT3G45770, AT3G53310,
AT1G74220, bZIP7, AT2G28580, AT1G30680, VAP27-1, AT3G60690, FNR2, ANL2, NRPD2B, AT2G19090, EDA6, AT3G62260, AT1G57775, RLP14, AT5G15120, AT1G79640, AT5G01732, AT1G20910, AT4G28815, DOF1, AT1G12450, AT1G32530, AT5G21110, AT5G03420, AT1G68430,
ASE2, AT1G13940, AT3G56920, AT1G58170, FC1, AT5G03545, AT2G10980, GCP4, RALFL19, CSY2, AT3G61118, NET2B, AT5G11610, AT2G35030, AT1G56385, RR16, AT1G58220, AT3G62240, AT2G25280, AT1G61740, AT3G46500, Lhca5, AT1G50380, CAX7, AT3G48060,
AT2G23171, AT1G14590, MKK3, EDS1, AT1G42490, SRS2, AT1G75900, AT2G19880, RKF1, AG, CSLB06, AT4G29250, AT4G15810, AT2G19710, GDH2, PKDM7D, AT2G24550, AT1G32160, AT3G31314, AT5G35100, AT5G07020, AT3G02930, AT3G29783, AT5G38270, FUT13,
AT1G72600, UBP17, AT3G61410, PUB24, ENT7, VAMP723, AT3G61800, AT2G03505, AT5G57210, ML3, HEMG2, AT4G26180, AT4G00670, AT1G33850, AT3G01710, AT1G05920, BRXL4, WSIP2, AT3G03440, AT4G04313, DD18, RTH, AT5G07770, AT4G01735, AT5G25415,
AT1G08440, AT1G26330, AT1G45248, HB22, DML1, AT4G02800, AT1G22160, SMU2, SSP, CDKC;1, AT4G22000, AT1G61353, AT4G13580, AT5G13520, AT4G37705, AT1G04140, MYB37, AT5G51530, AT1G57710, AT2G03740, AT5G44973, AT1G60890, CCT, AT5G61680, AT4G11400,
AT5G64090, AT1G55265, AT3G26350, CHR17, AT4G32480, AT2G20635, AT5G07640, AT3G18180, HMA5, AT1G80640, AXL, sks4, AT2G11610, AT1G25570, SULTR3;1, AT3G08680, AT3G09980, AT1G53690, AT2G05640, ARC6, AT4G13500, CML30, scpl33, ABI2, emb1187,
EHD2, AT4G09970, ABA3, AIR3, AT5G04030, PCME, AT4G00872, COV1, AT1G73170, QSOX1, DCP2, AT5G45190, AT4G04315, AT5G65340, AT2G05340, AT1G08590, RECA1, IGMT5, AT5G62623, AT5G40595, AT1G09370, AT1G58390, PTEN1, SAG18, AT5G41400,
AT3G44450, AT4G13110, NAC052, AT2G32885, NTMC2T4, DRT100, AT5G38710, AT1G08230, PLAT3, LCR48, EMB1006, CSD1, AT1G23130, AT1G06830, AT1G49460, AT5G28935, FUT8, AT1G09620, AT3G24530, AT4G11350, AT1G17830, AT5G03030, AT2G42660, AT2G30766, AT2G03610,
AT1G66830, TSBtype2, AT3G14700, AT1G56720, AT5G46980, AT3G55720, ZAT7, AT1G68680, UNE4, QUL1, AT2G02061, AT1G01490, PUM19, AT1G05650, Tic20-I, AT5G52050, AT3G22961, MBF1A, RNR1, BCCP2, AT3G56420, AT2G47200, AT4G18380, ARR3, ATIM,
CRF4, AT2G35615, AT5G20790, AT2G43850, AT5G30520, AT2G10605, AT3G29260, CBL10, AT1G03390, CYP71B6, ZAP1, PIP2;4, AT5G18340, AT3G31402, AT5G54720, NRS/ER, AT3G52530, UGT71C2, FRS5, AT3G24460, AT3G48195, AT5G37442, PRA1.E, AT3G29577, PPa3,
AT1G52430, AT1G75620, AT5G24790, ESE3, FBH4, PP2C5, DGL, AT2G10910, PRA1.F4, SOM, AT3G05070, AT2G29452, TRM11, AT1G28240, AT1G13200, AT2G43110, AHP2, SS2, AT5MAT, GGT4, AT3G24860, ARF6, AT1G76670, GRF11, AT2G43865,
NFU1, AT5G13340, AT5G04680, AT1G07580, AT5G55570, AT1G34110, AT2G40350, AT5G50060, AT4G02100, AT1G73650, EDR2, HSFA1E, APY2, AT4G08200, AT1G30080, AT5G37670, AT4G25250, AT5G01740, AT1G68920, AT5G07380, PHV, AT5G21960, AT1G69300, AT1G10740, AT5G41614,
A/N-InvB, AT2G31670, AT2G35810, AT3G17580, AT1G33050, PHS2, BSK1, AT2G30960, AO4, AT1G22000, AT3G05327, ATG18B, LOH2, AT5G62240, AT2G18240, AT1G53620, AT1G27530, AT5G40910, AT3G14280, AT1G48540, AT5G63630, MLO8, AT4G33100, AT3G51650, AT4G30600,
PLR1, TET4, AT1G76240, AT2G45434, DREB2B, AT4G30830, PUMP1, ARGAH2, AT1G64700, AT4G16030, AT4G35030, PRA1.B2, AT3G43260, AT1G02870, STP6, LARP1c, HMG1, AT5G37520, AT5G66816, PS2, AT1G01453, AT3G46070, EMB2247, AT5G48240, AT3G42110,
DLAH, ECS1, AT2G44640, AT4G03063, AT5G24710, AT1G11040, AT4G25320, AT5G46300, AT3G58320, LRS1, AT5G10080, AT5G51520, AT3G15935, GSTU19, WAG1, ACLA-3, ACC1, THA1, AT1G33590, AT4G02715, AT1G17850, ETR2, AT3G54800, AT1G78095, ARF11,
AILP1, AT3G24740, GATL3, AT2G34530, SPPL2, CRT3, AT3G50210, AT2G20400, SYP112, TRM26, AT5G40030, AT1G09640, AT3G52950, NIT4, GLR3.5, AT2G43460, TET3, PRD1, AT1G49500, FC2, AT2G20710, AT4G19925, AT1G67855, UMAMIT35, AT2G23270,
AT5G13917, ATS3, AT1G32172, AT3G58770, AT4G15980, TSF, AT3G60320, AT1G13605, AT3G53950, AT1G31780, UBP12, AT1G22750, MYB7, UPS5, DEG14, AT2G10530, AT4G00585, AT1G18850, AT5G11225, AT1G04780, ESP3, PFT1, AT5G26180, AT1G22490, SUVH1,
AT4G03010, AT1G74010, AGL19, AT2G17300, AT3G07180, AT5G45630, AT5G18245, AT1G56145, SNL3, AT3G26235, AT1G72030, AT2G30615, AT1G54320, AT2G39782, AT5G10700, AT3G06435, AT3G29550, AT1G64830, AT4G39830, SRF5, UTR1, NdhT, AT5G50940, AT5G27280, AT3G29773,
AT3G30750, HAE, AT1G71410, AT5G60760, AT5G24180, AT3G15480, AT5G26250, MIR166b, JMJ18, AT3G05936, CYP707A2, CYP705A23, AT3G56760, OXA1, AT1G47765, AT1G55820, AT4G00232, STY17, AT3G27900, AT1G05710, AT1G14060, AT5G54760, AT1G04290, AT3G49744, AT3G23090,
NUC-L1, AT2G42390, AT1G68340, TBL45, AT3G29620, UGE5, AT1G22030, ALDH2B4, HVA22F, AT3G19740, AT1G49520, AT2G01440, AT1G34060, AT2G19270, AT1G28350, TRFL9, AT4G27120, AT2G34970, AT4G34480, IAA19, AT2G10450, AT1G10417, WRKY70, CLC-D, EMB3114,
AT3G55080, AT3G66654, AT2G28720, AT5G62950, HAP6, AT4G32530, EXPB1, DOT4, AT3G27680, TMN1, ACX1, AT5G42591, CYP708A1, AT4G30990, AT1G48230, FLA1, AT1G55690, AT1G67600, AT3G28040, AT4G07408, AT4G16146, AT4G19160, TFIIB, AT2G27610, EXO70H1,
PAH2, AT2G01160, OHP, AT1G35350, AT3G31960, AT3G25011, RAD52-1, AT5G53420, AT1G52695, HEB2, AT2G15750, CPR1, GCN2, AT1G61095, JASON, GTG1, RLP48, NCED5, AT3G02360, AT2G45126, AT4G13190, ATM1, AT1G23074, AT2G38646, AT2G21430,
SCRL3, ABCI10, AT4G19970, AT2G17055, CLA1, AT4G01883, CCR1, NAC006, AT2G38740, PYD2, EXO70H5, AT1G09650, AT1G11560, B120, AT4G28811, AT1G43725, AT1G15170, AT5G60090, AT4G16165, SRO4, RMV1, AT1G53180, HSBP, AT1G16250, AT1G16000,
AT5G48510, NDB1, AT5G38383, AT5G45580, COX6B, AT4G31480, BGLU19, AT1G71700, AT1G53600, SBH1, AT5G36960, AT4G21140, FUR1, AT3G18282, UGT85A3, AT4G12680, AT1G09160, MBD8, ACD2, AT2G30540, AT1G66510, AT1G30455, AT2G19780, AT3G13740, AGL90,
ATG18C, SGR9, AT3G44690, AT2G22955, AT5G54820, ARPC1A, AT1G55360, AT5G41310, RLP19, AT3G03140, AT2G21640, AT4G08170, BGLU11, REF4, HMA1, AAPT2, AT2G39725, AT3G29633, AT5G42740, AT2G35859, UMAMIT23, AT3G28570, AT5G11020, AT5G01320, AT3G02740,
AT4G03813, CRK41, AT5G57290, AT1G13650, AT5G61100, AT4G26005, AT5G62550, DAR3, AT5G37030, AT4G13220, AT5G52890, PLP3b, AT3G09085, AT1G52070, BGLU25, AT3G19000, AT2G23950, AT3G13000, AT4G02180, ABCE2, MIR394b, AT5G15546, AT1G43775, AT1G76870, AT4G27980,
AT5G41774, AT2G01840, AT5G40880, HIR2, AT2G07550, AT5G52065, AT4G08680, AT1G44820, AT4G35910, AT1G06360, AT1G55475, AT5G28545, CYP705A24, IQD25, AT1G07885, HB6, AT3G53600, AT1G29290, CYCB2;3, WRKY20, AT5G42610, AT2G23970, MEE11, AT1G51130, GSL12,
CLV2, AT3G13700, OPT5, AT1G18900, AT4G00320, AT1G74910, AT1G67620, AT1G31510, AT4G18340, CRK3, AT1G26790, TIM44-2, RECA3, AT5G55510, AT3G62580, XTH15, AT4G28703, AT4G09060, AT1G31910, AT3G54750, AT1G65140, AT1G30830, AT5G46170, JAZ6, AT3G26850,
AT5G34930, SAG12, AT3G46904, MAC5B, PLPB, AT1G43883, AT1G30240, MYB62, AT1G59740, AT1G31990, BRL2, ATML1, AT2G43530, SPL14, TDX, AT4G12700, RIN4, MSH6, AT1G08165, AT5G57035, AT2G13851, BSMT1, NTL9, AT4G32640, MYB116,
AT5G07760, AT5G24165, KTI1, AT5G45990, AT2G22482, AT3G21540, CEP3, AT3G02120, NRPE3B, ARASP, RLP36, APC10, AT1G10900, LACS7, MTPB1, AT5G42880, AT3G47130, AT4G03480, emb2737, ZDS, AT3G01410, AT4G04750, AT4G23050, AT1G04830, LPP3,
AT3G15420, AT1G63820, AT3G09925, AT5G54210, AT4G19900, AT5G16720, ACS4, AT3G02910, AT5G13070, AT3G25233, AT1G72950, AT1G25300, PLDALPHA3, EER5, MYB79, ACS8, AT5G55050, PCN, KEA4, AT3G60540, AT2G05590, p24beta2, AT5G11400, AT3G45245, AT5G38005,
RLP27, AT1G29310, AT2G19960, AT1G64142, AT2G40980, AT3G28600, AT4G31790, PIN1, AT1G70220, MSS1, EMB3131, SBE2.1, BBX30, AT1G62695, AT1G28280, TK1a, TCP2, AT1G05640, AT5G23900, SUVR1, AT4G14920, AT1G75810, AT1G63960, ACO2, AT3G58570,
AT5G04860, AT4G07940, AT5G02080, AT3G26010, HIK, AT2G29510, ATMS1, AT4G07862, AT5G05130, AT1G27280, AT5G57100, AT3G26782, AT1G54850, AT1G72125, AT5G50175, PEPKR1, AT1G69840, AT4G14370, AAP6, AT4G00940, AT5G17590, AT1G26930, ASN3, AT5G57123, chr31,
AT3G15300, AT1G56020, ZW9, AT5G58930, EB1B, CAB1, FRUCT5, AT4G09940, GLIP5, AT4G14470, AT1G31450, AT5G57391, PPCK1, AT5G65490, TFL2, ASP3, AT5G13600, AT4G04520, RTL1, AT1G69550, EHD1, AT5G16220, AT3G44175, AT1G50130, ERF3,
AT3G14710, ETFQO, AT4G22610, CUL1, AT1G60340, AT2G06830, AT3G12930, CLE25, CHX16, AT3G50040, AT4G00090, AT3G43890, AT1G33750, URO, AT4G38700, LARP6a, AT3G45673, AT3G58920, NAC3, AT5G56040, AT3G11120, AT5G57790, PSD2, AT5G56830, SQP1,
CNGC5, AT5G61710, AT4G22820, AT4G08460, AT5G40690, LON1, AT4G16540, HMA4, AT5G27902, FEI2, AT5G50040, AT5G59850, AT4G25930, AT1G68770, MAC5C, AT3G07320, LOX5, AT5G53905, GALS2, AT1G33940, AT2G47410, ACR9, Hsp89.1, AT5G17780, ABCF2,
AT3G16370, IMPA-2, AAR3, AT3G50850, EDA12, AT1G03022, ATG8B, AT5G36930, HDA7, AT5G48690, AT1G58265, MMH-1, RHF2A, AT5G64430, AT2G14520, AT3G07720, ATCS, AT5G26760, GAE3, FLP1, PFD1, AT1G10810, CAT8, CYT1, AT3G29797,
AT3G44640, AT2G44340, A/N-InvA, AT2G20320, ATSAC1B, AT1G65900, RecQl3, AT1G01305, MIR169c, AT1G53770, AT3G12835, AT3G04300, AGF2, AT5G49860, DSS1(V), AT1G27595, AT5G46630, AT3G18955, AT3G45230, AT1G65352, AT1G57720, NRPA2, AT3G01740, RTL3, AT5G08695,
ATSK12, AT3G44670, AT1G75190, AT5G03705, AT5G44400, AT1G79660, AT5G33393, AT5G55060, IQD6, AT2G39980, WRKY35, AT5G20840, AT1G28410, AT2G35310, MPK4, PYL10, AT3G29775, G6PD5, AT1G16560, AT3G11415, AT5G45840, AT3G06070, AT5G16336, AT1G49310, AT2G03180,
AMT1;5, AT2G46620, AT5G43950, DSK2, EIF3C, AT4G33890, HAM4, INP1, AT4G24430, AT1G33180, AT4G20460, ARO4, SYP21, PBS1, AT3G44180, PAB7, AT5G46105, bZIP42, AT5G01390, AT3G45190, CIPK23, CBSX6, APT4, AT1G48740, emb2410,
AT3G43826, GB1, PK1, AT1G28620, AT4G08875, AT4G20230, RTFL20, AT2G10589, XTH1, RTFL3, RIE1, AT4G34400, AT3G12981, AT3G11880, AT3G19680, AT3G28020, AT4G31490, AT5G25754, AT5G41605, IAA11, AT3G20541, AT1G02380, DGD1, RIP2, ABCG9,
AT1G61710, AT5G40860, AT4G12070, TBP1, AT3G44330, AT5G23600, AT1G26800, AT4G24070, AAP8, AT5G21535, AT1G44830, AT3G63210, emb1129, AT2G41200, OSB3, CRD1, AT3G14205, AT5G37980, AT3G48344, NMNAT, AT1G23390, AT3G58196, AT1G36320, AT2G01580, AT1G14500,
AT4G36032, AT3G16600, AT3G17365, AT1G22200, TSO1, AT1G74250, AT2G20230, AT4G09700, AT3G06210, UNG, MIR833a, MDP40, hemb2, NAI2, EMB2799, AT4G30460, AT2G40460, ERF1-1, IREG2, AT1G49220, TT10, AT2G11020, AT1G78780, AT5G26775, CIA2,
COP1, LLG3, TLP11, SETH5, AOP3, HMA2, AT3G13410, PGM, AT4G05270, AT3G49000, AT4G28790, AT2G25910, AT4G16000, MIR403, BXL2, FMO1, AT4G08110, LAF1, OTLD1, AT4G15990, AT5G56190, WRKY12, ACR11, AlaAT1, MYB3,
AT3G18020, AT5G24600, LEC1, AT1G36770, GGPS3, AT5G43745, TPS1, ENT4, AT3G25940, AT4G25620, AT3G08670, AT5G45095, AT3G51700, AT5G44720, AT1G06200, AT3G44050, HB5, AT1G23850, ALC, AT2G05040, AT1G11950, PA200, LCR68, CCS52A2, AT3G15680,
AT4G12490, AT3G04820, AT5G46040, AT2G36730, KUP5, AT2G32380, PAL4, BT1, AT1G02952, AT5G35310, AT2G27140, AT2G45870, AT5G55830, HAC5, AT3G52520, LKP2, CYTC-1, AT3G15690, BRIZ2, AT1G79130, AT3G30814, APC8, FUS5, PEX3-1, MIR157c,
AT1G17660, AT5G44170, AT1G09980, CUE1, AT1G80930, DCP1, AT3G10040, AT4G35870, AT5G42150, AT1G06270, AT1G33110, AT2G02060, AT3G61790, AT2G29020, AT3G01590, AT1G50580, AT1G30300, AT1G13630, AT5G01175, AT3G27100, AT4G08136, ATG8G, BOA, ARR4, AT5G37900,
RABG3A, AT1G31300, AT3G53010, AT5G07420, AT3G50270, AT3G24640, TCP4, AT3G17712, AT1G65484, AT2G45730, THY-2, AT2G03930, AT3G61723, AT1G70720, MIR399b, CSLD4, AT5G28605, AT4G30170, GCR1, PBL1, HSP60-3A, ASHH4, RAD23D, AT2G32550, MAA3,
AT2G29660, AT1G78922, AT5G02580, AT1G29715, AT1G14330, AT2G43250, AT2G48000, AT5G15570, TBL8, AT2G07760, ACX6, AT4G13150, ATSPO11-1, AT1G79190, PUB39, WAKL6, AT5G53310, AT2G13470, AT2G46050, PMZ, AT5G58750, P5CS1, AT3G17460, UBC10, PR5K,
AT5G14720, FUS9, NAC100, AT5G21050, AT5G26720, ALN, AT2G12646, SKIP16, SLO1, AT1G24440, SDN1, BZIP25, AT5G12940, AT4G06521, TIP2, SCRL4, AT4G07786, AT1G09520, VLN3, AT3G31470, SWEET2, AT1G33740, AT3G50390, FMO GS-OX5, MS3,
AT5G18610, UGT87A2, AT5G35930, AT1G35461, YLS8, BIP2, AT2G24700, AT1G10865, AT3G17152, BCA4, scpl29, AT3G05152, AT2G05780, IQD22, CAX4, ECT1, CRK19, CMPG2, AT4G08520, AGL66, AT4G32620, AT2G44581, AT5G65480, PMAT2, AT3G28956,
AT4G23530, CRK38, AT4G34560, AT4G01170, USP, LpxD1, FLA2, AT1G01660, AT3G61825, SRF6, AT1G22060, AT2G04170, emb2444, POP4, AT4G31115, AT1G73325, ABCF1, AT1G77160, AT1G22570, AT3G07250, AT4G24950, AT3G31810, AT3G42472, MEF22, AT4G08967,
AT5G49525, CINV1, AT2G14605, AT1G47310, AGT3, CHX10, DGK4, AT5G40400, AT5G64450, AT5G27480, AT5G02180, AT1G68735, AT5G37570, DUO3, AT2G45600, AT3G28705, PUB4, CCD8, AT3G54290, AT3G13130, AT1G05520, LOS4, NRPB10, BZO2H3, AT1G70960,
AT1G09290, AT4G08028, AT5G37930, AT5G24830, AT2G40120, GALS1, MIR160a, AT3G14452, AT1G09483, AT4G17440, ROPGEF14, AT5G50423, TPPC, PEX3, TWD1, CYP704A2, LHCB4.2, AT3G39935, RHD4, AT1G15320, AT2G40081, AT3G46186, AT1G67880, AT3G15410, SUS1,
MIR778, IMPA-4, TET10, AT1G69570, AT3G43580, AT5G28940, AT4G25400, AT1G34200, AT5G20030, MIR832, AT3G28830, AT1G08315, AT5G05350, GYRA, AT4G05430, AT3G22980, MOP10, PSY, AT1G65950, AT5G42265, AT5G41110, AT2G42340, MTM2, AT1G73850, BTS,
AT4G07770, CYCD3;2, AT2G32280, AT1G07440, AT2G38430, AT1G35365, SPP2, AT2G04066, AT2G23650, RPS13A, AT4G08910, AT3G12870, AT3G18580, FAF3, AT1G23940, AT4G00070, AT3G52100, AT5G45220, AT5G67640, AT1G10588, AT4G38030, AT2G40050, AT3G26990, AT1G36200, GIK,
F2KP, AT5G22730, AT5G45290, AT4G34930, AT2G13530, AT1G60560, ABCG38, AT1G31000, ABCA8, AT1G62301, AT2G24020, AT3G42727, MUB1, AT1G14686, DL1E, TPK2, AT5G53820, ZFN3, AT1G62190, PAO1, GC5, AT5G46230, NAC042, PID2, AT3G14172
